Organism: Homo sapiens
Source: Harmonizome dataset GeneRIF Biological Term Annotations
Set type: biological term
Association: gene-biological term associations from literature-supported statements describing functions of genes
Measurement: association by literature curation

Genes (55):
IKBKB ERBB2 RUNX1 KRAS IDH1 PTPN11 SPRED2 PROZ APC CSNK2A2 RP9 H3-4 FMR1 FGFR3 DMD UNG SPRED1 BRAF HNRNPA2B1 RAC2 CXCL10 ITGB3 PANK2 TCF7L2 MKI67
ADA PARP1 KCNT1 STAT3 TRAF3 MAPT EGFR ARHGDIB IRAK4 GLUL GH1 PALS1 HRAS GLI3 CTNNB1 ACE2 SERPINA10 TP53 SUMO1 CHUK VEGFA AICDA ETV6 MAP2K2 TTR
PRPF3 MSH2 IDH2 PAH NF1

Set: spots
